hedgehog family protein binding
Gallus gallus, Gene Ontology annotations

Binding to a member of the hedgehog protein family, signaling proteins involved in development.

Identifier: GO:0097108
Parent terms: is a protein binding
Aspect: molecular function
Evidence codes: IBA biological aspect of ancestor; IEA electronic annotation

Genes annotated directly (3):
- HHIP (hedgehog interacting protein): enables, IEA
- PTCH1 (patched 1): enables, IBA; IEA
- PTCH2 (patched 2): enables, IBA; IEA
